LEFT ATRIUM
Homo sapiens, Enrichr library TISSUES Experimental 2025

Set type: genes or proteins expressed in a tissue or cell type
Resource: https://tissues.jensenlab.org/Search

Genes (1423):
A1BG, A2M, AAMDC, AARS1, ABCA8, ABHD10, ABHD11, ABHD14B, ABI3BP, ABLIM1, ACAA1, ACAA2, ACAD8, ACAD9, ACADM, ACADS, ACADSB, ACADVL, ACD, ACLY, ACO1, ACO2, ACOT1, ACOT13, ACOT2,
ACOT9, ACSF2, ACSL1, ACSS1, ACTA1, ACTA2, ACTC1, ACTG1, ACTN1, ACTN2, ACTN4, ACTR1A, ACTR2, ACTR3, ACYP2, ADD1, ADD3, ADH1B, ADH1C, ADH5, ADHFE1, ADIRF, ADPRHL1, ADSS1, AEBP1,
AFG3L2, AFM, AGK, AGL, AGXT, AHCY, AHNAK, AHSG, AIFM1, AIMP1, AK2, AK3, AK4, AKAP12, AKR1A1, AKR1B1, AKR1C1, AKR1C3, AKR7A2, ALAD, ALDH1A1, ALDH1B1, ALDH1L1, ALDH2, ALDH3A2,
ALDH4A1, ALDH5A1, ALDH6A1, ALDH7A1, ALDH9A1, ALDOC, AMBP, AMT, ANG, ANK1, ANK2, ANK3, ANKRD1, ANP32A, ANXA1, ANXA11, ANXA2, ANXA3, ANXA4, ANXA5, ANXA6, ANXA7, AOC3, AP2A1, AP2B1,
AP2M1, APCS, APEH, APEX1, APMAP, APOA1, APOA2, APOA4, APOB, APOBEC2, APOC1, APOC3, APOD, APOE, APOH, APOO, APOOL, APPL1, APRT, ARCN1, ARF1, ARHGAP1, ARHGDIA, ARHGDIB, ARHGEF12,
ARL3, ARL6IP5, ARMC9, ARPC1A, ARPC1B, ARPC2, ARPC3, ARPC4-TTLL3, ARPC5, ASAH1, ASMTL, ASPH, ASS1, ATAD1, ATAD3A, ATIC, ATL3, ATOX1, ATP1A2, ATP1A3, ATP1A4, ATP1B1, ATP2A2, ATP5F1A, ATP5F1B,
ATP5F1C, ATP5F1D, ATP5F1E, ATP5IF1, ATP5ME, ATP5MF-PTCD1, ATP5MG, ATP5MJ, ATP5MK, ATP5PB, ATP5PD, ATP5PF, ATP5PO, ATP6V1A, ATP6V1B2, ATPAF1, AUH, AZGP1, B2M, BAG2, BAG3, BCAM, BCAP31, BCAT2, BCKDHA,
BCKDHB, BCL2L13, BCO2, BDH1, BDH2, BGN, BLVRA, BLVRB, BPGM, BPHL, BPNT1, BRIP1, BSG, BZW2, C1D, C1QB, C1QBP, C1R, C1S, C3, C4A, C4BPA, C5, C8A, C8B,
CA1, CA2, CACNA2D1, CALD1, CALM1, CALR, CALU, CAMK2B, CAMK2D, CAND1, CAND2, CANX, CAP1, CAPN1, CAPN2, CAPNS1, CAPZA2, CAPZB, CASQ2, CAV1, CAVIN1, CAVIN2, CAVIN3, CAVIN4, CBR1,
CBR4, CCDC124, CCDC141, CCDC198, CCNI, CCT2, CCT3, CCT4, CCT5, CCT6A, CCT7, CCT8, CD34, CD36, CD59, CD9, CDC37, CDC42, CDC5L, CDH13, CDH2, CES1, CES2, CFAP57, CFH,
CFHR1, CFI, CFL2, CHCHD2, CHCHD3, CHMP1A, CHMP4B, CISD1, CKAP4, CKB, CKM, CKMT1A, CKMT2, CLEC3B, CLIC1, CLIC4, CLIC5, CLIP1, CLTB, CLTC, CLU, CLUH, CMA1, CMBL, CMC1,
CMPK1, CMYA5, CNBP, CNDP2, CNN1, CNN3, COA3, COBL, COL12A1, COL14A1, COL15A1, COL18A1, COL1A2, COL6A1, COL6A2, COL6A3, COL6A6, COMP, COMT, COPA, COPB2, COPG1, COPS2, COPS3, COPS4,
COPS5, COPS6, COQ3, COQ5, COQ6, COQ7, COQ8A, COQ9, CORO1B, CORO1C, COX17, COX4I1, COX5A, COX5B, COX6A1, COX6A2, COX6B1, COX6C, COX7A1, COX7A2, COX7A2L, COX7C, COXFA4, CP, CPNE3,
CPT1B, CPT2, CRAT, CRIP2, CROCC, CRYAB, CRYL1, CRYM, CRYZ, CS, CSDE1, CSE1L, CSRP3, CSTB, CTBP1, CTNNA1, CTNNA3, CTNNB1, CTNND1, CTSB, CTSD, CTSG, CTTN, CUL1, CUL4A,
CUL5, CXCL10, CYB5A, CYB5R1, CYB5R3, CYCS, CZIB, DAG1, DARS1, DARS2, DBI, DBNL, DBT, DCN, DCTN1, DCTN2, DCXR, DDAH1, DDAH2, DDB1, DDOST, DDTL, DDX1, DDX17, DDX19A,
DDX39B, DDX3X, DECR1, DEFA1, DES, DGLUCY, DHRS4, DHTKD1, DHX9, DKK3, DLAT, DLC1, DLGAP3, DLST, DMD, DNAJA2, DNAJA4, DNAJC11, DNM1L, DNM2, DPP3, DPY19L1, DPYSL2, DPYSL3, DSPP,
DST, DSTN, DTD1, DTNA, DUSP3, DYNC1H1, DYNC1I2, DYNC1LI1, DYNC1LI2, DYNLL2, DYNLRB1, DYSF, ECH1, ECHDC1, ECHDC3, ECHS1, ECI1, ECI2, ECM1, EEA1, EEF1A1, EEF1A2, EEF1B2, EEF1D, EEF1G,
EEF2, EFEMP1, EHD1, EHD2, EHD3, EHD4, EIF1, EIF2S1, EIF2S3, EIF3A, EIF3C, EIF3I, EIF4A1, EIF4A2, EIF4G1, EIF4G2, EIF4H, EIF5, ELOB, ELOC, EMILIN1, EML2, ENAH, ENO1, ENO2,
ENO3, EPB41L2, EPHX1, EPRS1, EPS15L1, EPX, ERC2, ERLIN2, ERP29, ERP44, ESD, ESYT1, ETFA, ETFB, ETFDH, ETHE1, EZR, F12, F13A1, FABP3, FABP4, FABP5, FAH, FAHD1, FAHD2A,
FAM162A, FARSA, FARSB, FASN, FBLN1, FBLN2, FBLN5, FBN1, FDXR, FECH, FERMT2, FGA, FGB, FGG, FHL2, FIS1, FKBP1A, FKBP2, FKBP3, FKBP4, FLNA, FLNB, FLNC, FMOD, FN1,
FN3K, FSCN1, FTH1, FUNDC2, GAA, GALM, GANAB, GAPDH, GARS1, GART, GATM, GBE1, GC, GCDH, GDI1, GDI2, GET3, GFM1, GLG1, GLO1, GLOD4, GLRX, GLS2, GNA11, GNAI2,
GNAO1, GNAS, GNB1, GNB2, GNG12, GNG5, GNPDA1, GOLT1A, GOT2, GPD1, GPD1L, GPD2, GPS1, GPT, GPX3, GPX4, GRB2, GRHPR, GRID1, GRPEL1, GSN, GSPT1, GSR, GSTK1, GSTM2,
GSTM3, GSTO1, GSTP1, GYG1, GYS1, H1-0, H1-2, H1-4, H2AC4, H2BC18, H3-3B, H3-7, H4C15, HACL2, HADH, HADHA, HADHB, HAGH, HBA1, HBB, HBD, HBG2, HDHD2, HDHD5, HDLBP,
HEBP2, HHATL, HIBADH, HIBCH, HINT1, HINT2, HMGB1, HMGCL, HMOX2, HNRNPA1, HNRNPA2B1, HNRNPA3, HNRNPD, HNRNPDL, HNRNPH1, HNRNPK, HNRNPL, HNRNPM, HNRNPU, HNRNPUL2, HP1BP3, HPRT1, HPX, HRC, HSD17B10,
HSD17B12, HSD17B4, HSD17B8, HSDL2, HSP90AA1, HSP90AB1, HSP90B1, HSPA12A, HSPA1A, HSPA2, HSPA4, HSPA5, HSPA6, HSPA8, HSPA9, HSPB1, HSPB2, HSPB3, HSPB6, HSPB7, HSPB8, HSPD1, HSPE1, HSPG2, HUWE1,
HYOU1, IAH1, IARS2, IDE, IDH1, IDH2, IDH3A, IDH3B, IDH3G, IGLL5, ILF3, ILK, IMMT, IMPA1, IMPDH2, IPO5, IQGAP1, ISOC1, ISOC2, ITGA1, ITGA7, ITGAV, ITGB1, ITGB1BP2, ITIH1,
ITIH2, ITIH4, IVD, JPH2, JUP, KANK2, KARS1, KGD4, KHDRBS1, KHSRP, KIF5B, KLHL41, KNG1, KPNA4, KPNB1, KRT1, KRT5, KTN1, L2HGDH, LACTB, LACTB2, LAMA2, LAMA4, LAMB1, LAMC1,
LAP3, LARS2, LASP1, LDB3, LDHA, LDHD, LDLR, LETM1, LGALS1, LGALS3BP, LHPP, LIMS1, LMAN1, LMCD1, LMNA, LMNB2, LMOD1, LMOD2, LOC102724023, LOC112694756, LONP1, LPP, LRG1, LRPAP1, LRPPRC,
LRRC47, LTA4H, LTBP1, LTBP4, LUM, LYPLA1, LYPLA2, LYPLAL1, LYZ, MACROD1, MAOA, MAOB, MAP1B, MAP4, MAPK1, MAPRE1, MAPRE2, MAT2A, MB, MCAM, MCCC1, MCCC2, MCU, MDH2, MECR,
MFAP4, MFAP5, MFGE8, MFN2, MICOS13, MIX23, MLEC, MLIP, MLYCD, MMUT, MPC1, MPC2, MPST, MRPS22, MRPS27, MRPS31, MRPS5, MRPS7, MRPS9, MSN, MSRA, MSRB2, MSRB3, MTAP, MTARC2,
MTCH2, MTHFD1, MTPN, MTUS1, MTX2, MUSTN1, MVP, MYBPC3, MYBPHL, MYH1, MYH10, MYH11, MYH14, MYH3, MYH6, MYH7, MYH9, MYL12A, MYL2, MYL3, MYL4, MYL5, MYL6, MYL7, MYL9,
MYLK, MYLK3, MYO18A, MYO18B, MYO9B, MYOC, MYOF, MYOM1, MYOM2, MYOM3, MYOZ2, MYPN, NACA, NAGK, NAMPT, NANS, NAP1L1, NAP1L4, NAPSA, NARS1, NAXD, NAXE, NCAM1, NDRG1, NDRG2,
NDUFA10, NDUFA12, NDUFA13, NDUFA5, NDUFA6, NDUFA7, NDUFA8, NDUFA9, NDUFB1, NDUFB10, NDUFB3, NDUFB4, NDUFB5, NDUFB6, NDUFB7, NDUFB8, NDUFB9, NDUFC2, NDUFS1, NDUFS2, NDUFS3, NDUFS4, NDUFS5, NDUFS6, NDUFS7,
NDUFS8, NDUFV1, NDUFV2, NEBL, NEDD8-MDP1, NEK7, NEK9, NES, NEXN, NFS1, NHLRC2, NIBAN1, NID1, NIPSNAP1, NIPSNAP2, NIPSNAP3A, NIPSNAP3B, NIT1, NIT2, NME1-NME2, NNT, NOL6, NONO, NPEPPS, NPLOC4,
NPM1, NPPA, NPPC, NQO2, NSF, NSFL1C, NT5C, NUBPL, NUCB1, NUCB2, NUCKS1, NUDC, NUMA1, NUTF2, OBSCN, OCIAD1, OGDH, OGN, OLA1, OLFML1, OLFML3, OPA3, OPLAH, OPTN, ORM1,
ORM2, OTUB1, OXCT1, OXSM, P4HB, PA2G4, PABPC4, PACSIN2, PACSIN3, PAFAH1B1, PAFAH1B2, PAICS, PALLD, PALM2AKAP2, PALMD, PANK4, PARK7, PARVA, PCBD1, PCBD2, PCBP1, PCBP2, PCCA, PCCB, PCDHB11,
PCDHB16, PCDHGA5, PCMT1, PCOLCE, PCYOX1, PDCD5, PDCD6IP, PDHA1, PDHB, PDHX, PDIA3, PDIA4, PDIA6, PDK2, PDLIM1, PDLIM3, PDLIM5, PDLIM7, PDPR, PDXK, PEA15, PEBP1, PEPD, PFDN1, PFDN2,
PFDN5, PFKFB2, PFKL, PFKM, PFKP, PFN1, PGAM2, PGAM4, PGK1, PGLS, PGLYRP2, PGM1, PGM2, PGM5, PGP, PHB1, PHB2, PHPT1, PICALM, PITRM1, PKM, PKP2, PLAA, PLEC, PLG,
PLGRKT, PLIN1, PLIN3, PLIN4, PLPBP, PLPP6, PLS3, PMPCA, PMPCB, PNPO, PNPT1, PON1, POSTN, POTEF, PPA1, PPA2, PPIA, PPIB, PPIF, PPIL1, PPM1A, PPP1CB, PPP1R12A, PPP1R12B, PPP1R12C,
PPP1R13L, PPP1R7, PPP2CB, PPP2R1A, PPP2R2A, PPP5C, PRDX1, PRDX2, PRDX3, PRDX4, PRDX5, PRELP, PRKAA2, PRKAG2, PRKAR1A, PRKAR2A, PRKAR2B, PRKDC, PRKG1, PRMT1, PRPS1L1, PRXL2A, PSMA1, PSMA2, PSMA3,
PSMA4, PSMA5, PSMA6, PSMA7, PSMB1, PSMB2, PSMB3, PSMB4, PSMB5, PSMB6, PSMB7, PSMC1, PSMC2, PSMC3, PSMC4, PSMC5, PSMC6, PSMD1, PSMD11, PSMD12, PSMD13, PSMD14, PSMD2, PSMD3, PSMD4,
PSMD6, PSMD7, PSMD8, PSMD9, PSME1, PSME2, PTBP1, PTCD3, PTER, PTGDS, PTGES3, PTGFRN, PTGIS, PTGR1, PTGR2, PTPN11, PTRHD1, PUDP, PURA, PYDC1, PYGB, PYGM, QARS1, QDPR, QPRT,
RAB10, RAB14, RAB1A, RAB1B, RAB21, RAB2A, RAB43, RAB5B, RAB6A, RAB7A, RABGAP1L, RACK1, RAD23A, RAD23B, RAI1, RALA, RAN, RAP1A, RARS1, RBMX, RBP4, RDH13, RDH14, RDX, REEP5,
REXO2, RHOA, RHOC, RIDA, RMDN1, RNASEH1, RO60, ROCK2, ROMO1, RPL10A, RPL12, RPL13A, RPL14, RPL15, RPL18, RPL18A, RPL19, RPL21, RPL22, RPL23A, RPL26, RPL27, RPL28, RPL29, RPL3,
RPL30, RPL32, RPL34, RPL35A, RPL36, RPL3L, RPL4, RPL5, RPL6, RPL7, RPL7A, RPL8, RPL9, RPLP0, RPLP1, RPLP2, RPN1, RPN2, RPS10-NUDT3, RPS12, RPS13, RPS14, RPS15A, RPS16, RPS17,
RPS18, RPS19, RPS2, RPS20, RPS21, RPS27A, RPS28, RPS3, RPS3A, RPS4X, RPS5, RPS6, RPS7, RPS8, RPS9, RPSA, RRAS, RRBP1, RSU1, RTCB, RTN4, RTN4IP1, RTRAF, RUVBL1, RUVBL2,
RYR2, S100A1, S100A10, S100A11, S100A13, S100A4, S100A6, S100A8, S100A9, SAA2-SAA4, SAMHD1, SAMM50, SAR1A, SARS1, SBDS, SCCPDH, SCO1, SCRN1, SCRN2, SDHA, SDHB, SDR39U1, SEC22B, SEC23A, SEC31A,
SELENBP1, SEPTIN10, SEPTIN11, SEPTIN2, SEPTIN6, SEPTIN7, SEPTIN9, SERBP1, SERPINA1, SERPINA3, SERPINA4, SERPINA6, SERPINB1, SERPINB6, SERPINC1, SERPIND1, SERPINF1, SERPINF2, SERPING1, SFPQ, SFTPA2, SFXN1, SFXN3, SGCA, SGCB,
SGCD, SGCE, SGCG, SH3BP5L, SH3GLB1, SHMT2, SIAE, SIRT5, SKP1, SLC25A11, SLC25A12, SLC25A20, SLC25A24, SLC25A3, SLC25A4, SLC25A5, SLC25A6, SLC27A1, SLC27A6, SLC48A1, SLC4A1, SLC8A1, SLIRP, SLMAP, SMARCA5,
SMPX, SMTN, SMYD1, SNCA, SNTA1, SNX1, SNX12, SNX2, SNX3, SNX5, SNX6, SOAT1, SOD1, SOD2, SOD3, SORBS1, SORBS2, SORD, SPEG, SPG7, SPTA1, SPTAN1, SPTB, SPTBN1, SQOR,
SRFBP1, SRI, SRL, SRSF3, SSB, SSBP1, ST13, STAT3, STBD1, STIP1, STMN2, STOM, STOML2, SUCLA2, SUCLG1, SUCLG2, SUGT1, SULT1A3, SUOX, SVIL, SYCP2, SYNCRIP, SYNM, SYNPO, SYNPO2,
SYNPO2L, TAC4, TACC2, TACO1, TACR1, TAGLN, TAGLN2, TALDO1, TANGO2, TARS1, TBCA, TBCB, TCAP, TCP1, TF, TFAM, TFG, TGFB1I1, TGFBI, TGM2, THBS4, TIMM13, TIMM44, TIMM50, TIMM8A,
TIMM9, TJP1, TKFC, TKT, TLN1, TLN2, TMED10, TMED7, TMEM198, TMEM43, TMLHE, TMOD1, TMPRSS4, TMSB10, TMSB4X, TMT1B, TNNI1, TNNI3, TNNT2, TNS1, TNXB, TOM1, TOM1L2, TOMM70, TOX4,
TPD52L2, TPI1, TPM1, TPM2, TPM3, TPM4, TPP2, TPPP, TPPP3, TPR, TPSB2, TPT1, TRAP1, TRAPPC9, TRIM28, TRIM4, TRIM54, TRIM55, TRIP4, TRMT10C, TRPV1, TSFM, TTF2, TTR, TUBA1A,
TUBA1B, TUBA4A, TUBA8, TUBB2B, TUBB4B, TUBB6, TUBB8, TUFM, TWF2, TXLNB, TXN2, TXNDC17, TXNL1, TXNRD1, TXNRD2, UACA, UBA1, UBA6, UBE2L3, UBE2M, UBE2N, UBE2V2, UCHL1, UCHL3, UFL1,
UGGT1, UGP2, UNC45B, UQCR10, UQCRB, UQCRC1, UQCRC2, UQCRFS1, UQCRH, UQCRQ, USO1, USP14, USP5, UTRN, VAPA, VAPB, VARS1, VASP, VAT1, VBP1, VCAN, VCL, VCP, VDAC1, VDAC3,
VIM, VPS11, VPS13C, VPS35, VPS72, VTN, VWA8, VWF, WARS1, WDR1, WFS1, XIRP1, XPNPEP1, XRCC5, XRCC6, YARS1, YWHAB, YWHAE, YWHAG, YWHAH, YWHAQ, YWHAZ, ZYX
